Organism: Bacillus subtilis 168
Source: iModulonDB, dataset nicolas
Method: independent component analysis of an RNA expression compendium
Expression variance explained: 1.58%

Member genes:
- licC (BSU_38580): lichenan-specific lichenan-specific [[category|SW 1.2.2|PTS]], EIIC component
- glpQ (BSU_02130): glycerolphosphate diester phosphodiesterase [Energy production and conversion]
- glpT (BSU_02140): glycerol-3-phosphate permease [Carbohydrate transport and metabolism]
- S83 (new_235403_235489_c): 5'UTR of glpT
- gmuC (BSU_05830): glucomannan-specific lichenan-specific [[category|SW 1.2.2|PTS]], EIIC component [Carbohydrate transport and metabolism]
- gmuD (BSU_05840): phospho-beta-mannosidase
- S203 (new_630028_630114): intergenic region
- gmuE (BSU_05860): mannose kinase [Carbohydrate transport and metabolism]
- gmuF (BSU_05870): mannose-6-P-isomerase [Carbohydrate transport and metabolism]
- gmuG (BSU_05880): beta-1,4-mannanase [Carbohydrate transport and metabolism]
- treP (BSU_07800): trehalose-specific [[category|SW 1.2.2|PTS]] permease, EIIBC component [Carbohydrate transport and metabolism]
- treA (BSU_07810): phospho-alpha-glucosidase
- katA (BSU_08820): vegetative catalase [Inorganic ion transport and metabolism]
- ptsG (BSU_13890): glucose permease, trigger enzyme
- S634 (new_1891803_1891907): 5'UTR of xylA
- xylA (BSU_17600): xylose isomerase [Carbohydrate transport and metabolism]
- S1100 (new_2981072_2981150_c): intergenic region
- mrgA (BSU_32990): mini-ferritin, DNA-binding stress protein [Inorganic ion transport and metabolism]
- S1314 (new_3535821_3536011): 5'UTR of sacB
- rbsR (BSU_35910): transcriptional repressor ([SW|LacI family]) [Transcription]
- rbsK (BSU_35920): ribokinase [Coenzyme transport and metabolism]
- rbsD (BSU_35930): ribose [SW|ABC transporter] (membrane protein) [Carbohydrate transport and metabolism]
- rbsA (BSU_35940): ribose [SW|ABC transporter] (ATP-binding protein) [Carbohydrate transport and metabolism]
- rbsC (BSU_35950): ribose ABC transporter (permease) [Carbohydrate transport and metabolism]
- rbsB (BSU_35960): ribose [SW|ABC transporter] (binding protein) [Carbohydrate transport and metabolism]
- ywsB (BSU_35970): unknown
- S1383 (new_3707708_3707818): intergenic region
- ywsA (BSU_35980): unknown [Function unknown]
- ywdA (BSU_38030): unknown
- S1464 (new_3902136_3902209_c): intergenic region
- sacA (BSU_38040): phosphosucrase [Carbohydrate transport and metabolism]
- sacP (BSU_38050): sucrose-specific [[category|SW 1.2.2|PTS]] permease, EIIBC component
- S1465 (new_3905066_3905130_c): 5'UTR of sacP
- licH (BSU_38560): 6-phospho-beta-glucosidase [Carbohydrate transport and metabolism]
- licA (BSU_38570): lichenan-specific [[category|SW 1.2.2|PTS]], EIIA component [Carbohydrate transport and metabolism]
- bglH (BSU_39260): phospho-beta-glucosidase [Carbohydrate transport and metabolism]
- bglP (BSU_39270): beta-glucoside permease of the [SW|phosphotransferase systems|phosphotransferase system] [Carbohydrate transport and metabolism]
- S1513 (new_4035641_4035833_c): 5'UTR of bglP
- S1541 (new_4121082_4121165_c): 3'UTR of bglA

iModulon: CcpA-1 – Low Glucose 1 iModulon
Regulator: CcpA  and  SigA
Function: Uptake and utilization of alternative carbon sources: ribose, sucrose, salicin, beta-glucosides, lichenan,  glucomannon, trehalose, G3P, etc. High expression in exponential phase on LB media
Category: Carbon
Overlap with the known regulon: precision 79%, recall 13%
